MRPL22
Homo sapiens, miEAA, NPInter mature

microRNAs (3):
hsa-miR-183-3p, hsa-miR-2277-3p, hsa-miR-1305
